# PMC8724844-bt-30-1-98-supple2.xlsx-Hallmark pathways-SIK1 SIK1

Organism: Homo sapiens
Source: Enrichr library Rummagene kinases
Set type: gene sets mined from supplementary tables of open-access papers
Resource: https://rummagene.com/

Genes (24):
CCNK UBE2D1 SGMS2 MCM4 RORA CAPN9 SORBS3 DPYSL3 CCNG2 ISCA1 GPR87 NOP56 SLC6A9 TP53 BATF2 RPS6KA2 TGFBI UNC119 HIF1A NRP1 ANG TAOK2 KCNH2 TPST1

Study: PMC8724844
